GDP-dissociation inhibitor activity
Caenorhabditis elegans, Gene Ontology annotations

Prevents the dissociation of GDP from a GTPase, thereby preventing GTP from binding.

Identifier: GO:0005092
Synonyms: GDI
Parent terms: is a GTPase regulator activity
Child terms with annotated genes: Rab GDP-dissociation inhibitor activity (2); Rho GDP-dissociation inhibitor activity (1)
Aspect: molecular function
Evidence codes: IBA biological aspect of ancestor; IDA direct assay; IEA electronic annotation; ISS sequence or structural similarity

Genes annotated directly (6):
- ags-3 (Activator of G protein signaling;TPR_REGION domain-containing protein;Tetratricopeptide repeat protein 28): enables, IBA; ISS PMID:21832186
- C37C3.2 (Eukaryotic translation initiation factor 5): enables, IBA
- gdi-1 (Rab GDP dissociation inhibitor): enables, IEA
- gpr-1 (G-protein regulator 1): enables, IDA (has input gpa-16) PMID:16162648; IDA (has input goa-1) PMID:18984596
- gpr-2 (G-protein regulator 2): enables, IDA (has input gpa-16) PMID:16162648; IDA (has input goa-1) PMID:18984596
- rep-1 (Rab proteins geranylgeranyltransferase component A 1): enables, IEA

Further genes annotated to more specific terms (1):
- rhi-1 (putative rho GDP-dissociation inhibitor)
